nitric oxide-cGMP-mediated signaling
Caenorhabditis elegans, Gene Ontology annotations

An intracellular signaling cassette in which the signal is passed on within the cell by nitric oxide (NO) activating soluble guanylyl cyclase (sGC). Includes synthesis of nitric oxide, guanylyl cyclase activity, and downstream effectors that further transmit the signal within the cell following activation by cGMP.

Identifier: GO:0038060
Synonyms: canonical nitric oxide signaling; classical nitric oxide signaling; nitric oxide-cGMP-mediated signal transduction; nitric oxide-cGMP-mediated signaling pathway; nitric oxide-cGMP-mediated signalling pathway; NO-cGMP signaling pathway
Parent terms: is a intracellular signaling cassette
Aspect: biological process
Evidence codes: IBA biological aspect of ancestor

Genes annotated directly (2):
- gcy-31 (Soluble guanylate cyclase gcy-31;guanylate cyclase): involved in, IBA
- gcy-33 (Soluble guanylate cyclase gcy-33;guanylate cyclase): involved in, IBA
